GO term: (-)-pinoresinol metabolic process
Species: Arabidopsis thaliana
Database: Gene Ontology annotations
Description: The chemical reactions and pathways involving (-)-pinoresinol.
Identifier: GO:1901598
Synonyms: (-)-pinoresinol metabolism
Parent terms: is a lignan metabolic process; is a phenol-containing compound metabolic process; is a benzene-containing compound metabolic process
Child terms with annotated genes: (-)-pinoresinol biosynthetic process (5)
Aspect: biological process
Evidence codes: IMP mutant phenotype

Genes annotated directly (1):
- DIR6 (Disease resistance-responsive (dirigent-like protein) family protein): involved in, IMP PMID:27756822

Further genes annotated to more specific terms (4):
- AT4G11180 (Disease resistance-responsive (dirigent-like protein) family protein)
- AT4G11190 (Disease resistance-responsive (dirigent-like protein) family protein)
- AT4G11210 (Disease resistance-responsive (dirigent-like protein) family protein)
- DIR5 (Disease resistance-responsive (dirigent-like protein) family protein)
